Organism: Homo sapiens
Source: Blood transcription modules (Li and others, 2014)

Genes (17):
- ARFIP1 (ARF interacting protein 1)
- C1GALT1C1 (C1GALT1 specific chaperone 1)
- COPB2 (coat protein complex I subunit beta 2)
- DIPK2A (divergent protein kinase domain 2A)
- GALNT7 (polypeptide N-acetylgalactosaminyltransferase 7)
- GOLPH3L (golgi phosphoprotein 3 like)
- GOLT1B (golgi transport 1B)
- GOPC (golgi associated PDZ and coiled-coil motif containing)
- PAQR3 (progestin and adipoQ receptor family member 3)
- PNPLA8 (patatin like domain 8, phospholipase A2)
- RAB21 (RAB21, member RAS oncogene family)
- RAB33B (RAB33B, member RAS oncogene family)
- SGMS1 (sphingomyelin synthase 1)
- SLC35A3 (solute carrier family 35 member A3)
- SLC35A5 (solute carrier family 35 member A5)
- SLC35B3 (solute carrier family 35 member B3)
- ZDHHC17 (zDHHC palmitoyltransferase 17)

Module: golgi membrane (II) (M237)
